Compound: CLOFAZIMINE
Species: Homo sapiens
Database: DGIdb

Targets (5):
- CBX1 (chromobox 1): DTC
- EYA2 (EYA transcriptional coactivator and phosphatase 2): DTC
- EHMT2 (euchromatic histone lysine methyltransferase 2): DTC
- KDM4A (lysine demethylase 4A): DTC
- CYP2D6 (cytochrome P450 family 2 subfamily D member 6 (gene/pseudogene)): DTC
